Organism: Homo sapiens
Source: ChEA3 tissue library, skin
Content: genes co-expressed with the factor in samples of this tissue

Co-expressed genes (300):
RP11-644F5.17, CYCSP30, ARL2BPP1, RP11-804M7.2, TGIF2P1, NMNAT1P2, MTND3P2, OR2F2, RPL23AP70, NIPA2P4, WBP1LP8, U82695.9, ZDHHC20P1, MED17, BSNDP2, RP11-556O9.4, BSNDP4, RP11-710E1.1, RP13-638C3.6, CCDC85A, RP1-131F15.2, PCDHGA5, MTCYBP3, SNRPCP10, NDUFB1P1,
CYCSP4, UTP25, FEZ2, CTC-571O20.1, ANKRD20A18P, SLC4A4, SMURF2, RP11-1365D11.1, AC008069.2, UBA52P7, EXOSC3P2, RPL5P18, HMGN2P35, GPHA2, RP11-673D15.7, RP11-307O1.1, RP11-119D9.4, UBE2Q2P10, RP11-392O18.2, TMSB4XP1, FAM204CP, HECW2, ORC6, ZNF112, CTC-232P5.4,
ZFAND5, ABC13-48559800H2.2, TBX3, HEATR3, CDC42EP3P1, ADAMTS6, AL136097.1, TUBB3P2, TRA2B, RP11-102D18.1, GVQW1, RP11-397P13.6, SLC25A39P1, GNL3LP1, NUDCD2, FRMD6, RP11-212D19.5, FGF5, AK3P5, DNAJB1P1, RP11-313E19.1, METTL15P1, AC008522.1, METTL21A, RP11-635N19.2,
PBX3, ETF1P2, ZNF12, AC127070.1, GPR62, PTTG1P1, UTP23, MTCO1P29, RP11-548K12.6, SOD2P1, SLC2A3P4, RBBP4P2, ZNF180, HERC4, RSRC2, AC018442.1, DSEL, PDE1C, MPHOSPH9, BIRC2, CDC42P4, FANCB, PABPC4L, RP5-966M1.5, EIF1P5,
HNRNPLL, LAG3, METTL15, MTCO3P9, CH17-223I5.7, PUDPP2, RP13-672B3.5, SAMD11P1, UBR1, KRT18P7, ARL2BPP10, SEPTIN4, CPA6, VMP1, RP11-39E3.4, RPL23AP86, RPS20P31, DYRK2, CHCHD3P2, FMN2, IFT80, RGMB, COQ6, TPM1, NFKBIZ,
PKNOX1, OSTCP6, MCCD1, SGIP1, TET1P1, SRGAP1, AC005077.8, EID3, CDC42EP3, C15orf40, CTD-2353N24.1, SPANXD, AC002543.2, A1BG, RP1-121G13.3, CTF2P, RP11-445J14.1, CAV3, RP11-56B16.1, HYPK, RP11-378J18.10, C5orf47, DFFBP1, SSTR1, FKTN,
GRIK2, RP11-451F14.1, KLHL9, SOCS5, PANK2, DOCK10, RP1-169I5.4, ZNF746, RP11-286N22.8, ZKSCAN5, GOSR1, AKAP17BP, RP11-674I16.1, FERRY3, ZNF551, RP11-956A19.1, SLIT2, SACS, MT-ND5, AC004813.1, LRTOMT, XPNPEP3, LRRC49, ACBD7, ZNF684,
RP1-66H9.1, CTD-2372A4.1, AC105402.3, RPL31P60, LLPH, PPP1R26P1, RP11-192H23.4, ZNF814, EPC1, NIFKP3, PGAM1P5, TLE4, LRP2BP, C12orf75, ZNF780A, RP11-474L11.5, RP11-253M7.3, MASP2, DCLK2, DNAJC19P8, TRHDE, RP11-201O14.1, ZNF674, CFL2, KCNA7,
RP11-719K4.7, DENND3, TYRO3P, PHTF2, RP13-13A3.1, RP11-288H12.3, AFG2A, SLC10A1, KLB, BNIP3P8, SLC25A2, USP8, SH2D4A, OR4F15, ZNF8, ELAC1, TYW5, PSMD6, ZNF788P, U2AF1, MESTP1, RP11-136F16.2, CDKL5, RP3-323K23.3, CNKSR3,
UBAP1L, POLK, THUMPD2, ZNF844, CEP95, RP11-365F18.6, ASPH, HSPE1P2, GGCX, MTND4P12, SLC45A1, AMD1, RAP1AP, FRG2C, ANKRD26P4, WHAMMP3, ZNF350, POFUT3, AAK1, ADAMTS1, UBBP2, SRSF3, SPRYD4, STARD13, RP11-193I22.2,
SLC22A20P, NOM1, AC004893.10, RP11-14K2.1, PCDH10, AKAP6, SCAND2P, DLC1, ZNF20, RP11-239C9.1, TVP23B, PEX26, ZNF451, RP4-800M22.4, ZBTB38, TRIM52, RP11-430A19.2, TANC2, DOCK5, NUCLEOLINP1, HAPSTR1, CITED2, RBM28, FGF2, YBX1P8,
RP11-552E4.2, SUPT4H1P1, RP11-183C12.1, RP11-365D23.4, SERPINA10, AC073333.1, RP13-26D14.2, AMDHD1, CTD-2522E6.4, SPDYE22P, PPP1R2P10, ILKAP, NIBAN3, PDHA1P1, CENPL, RP11-290L1.4, MTCYBP18, DNAJC7, RP11-323I15.3, HTR7P1, RP11-72I8.2, SLC10A5, NUTF2P5, LRCH3, SSBP2

Transcription factor: ZNF175 (zinc finger protein 175)
